actomyosin structure organization (GO:0031032)
Rattus norvegicus, miEAA, GO Annotations indirect mature

microRNAs (1):
- rno-miR-133a-5p
